# internal compound sense organ

Organism: Drosophila melanogaster
Source: Alliance of Genome Resources curated wild-type expression

Compound sense organ that is located in the inside of the body, including chordotonal organ.

Genes expressed here (1):
- Obp19d (Odorant-binding protein 19d): (adult stage, in situ reporter) PMID:11456419

Further genes annotated to more specific terms (108):
Ret, Obp56e, qtc, spir, shg, fru, Tmc, Obp19c, out, Atpalpha, Gr32a, Bmcp, Rh6, Dap160, Rh3, CG32373, CG14968, Gr28a, toe, sbb, Ir25a, nan, Wdr92, CG31036, Desi,
pros, Gbeta76C, Sgsh, E(spl)m2-BFM, trpl, CG17549, CG3630, nAChRbeta3, yuri, eya, Dnaaf4, pdm2, CG1273, Gr22e, Ir100a, cpo, Eaat2, Pif1A, scrib, wtrw, CG13133, Gr22b, iav, Cep89, Gr28b,
aos, sens, prd, Gbeta13F, boly, Ubr3, ara, dnd, nrv2, oaf, CG32137, janA, cato, Sap47, CG6847, Os-C, trol, lilli, CG12869, Gr64d, Atg13, neur, Fur1, Cep164, B-H1,
mir-263b, elav, bru3, Ir11a, Obp56b, ato, e, TfAP-2, twy, qsm, anox, CAP, Arr2, knrl, ome, IFT46, Dnaaf3, Gr64f, CG8086, CG3257, pot, for, Gr66a, CG4829, Ir75d,
mew, chn, CG17124, Dhc93AB, Cpr49Ac, Ir76b, nompC, unc-4

Identifier: FBbt:00007236
Parent terms: is a compound sense organ
Child terms with annotated genes: posterior pharyngeal sense organ (13); cibarial sense organ (17); Johnston organ (38); embryonic foregut sensory structure (43); dorsal pharyngeal sense organ (9)
